# negative regulation of endoplasmic reticulum unfolded protein response

Organism: Rattus norvegicus
Source: Gene Ontology annotations
Aspect: biological process
Evidence codes: ISO sequence orthology

Any process that stops, prevents or reduces the frequency, rate or extent of endoplasmic reticulum unfolded protein response.

Genes annotated directly (3):
- Crebrf (CREB3 regulatory factor): involved in, ISO
- Mir199a2 (microRNA 199a-2): acts upstream of, ISO
- Xbp1 (X-box binding protein 1): involved in, ISO

Further genes annotated to more specific terms (17):
- Nck1 (NCK adaptor protein 1)
- Akt1 (AKT serine/threonine kinase 1)
- Akt3 (AKT serine/threonine kinase 3)
- Abca7 (ATP binding cassette subfamily A member 7)
- Dnajb9 (DnaJ heat shock protein family (Hsp40) member B9)
- Ptpn1 (protein tyrosine phosphatase, non-receptor type 1)
- Wfs1 (wolframin ER transmembrane glycoprotein)
- Tmbim6 (transmembrane BAX inhibitor motif containing 6)
- Hspa5 (heat shock protein family A (Hsp70) member 5)
- Ddrgk1 (DDRGK domain containing 1)
- Pdia6 (protein disulfide isomerase family A, member 6)
- Atad3a (ATPase family, AAA domain containing 3A)
- Nck2 (NCK adaptor protein 2)
- Atf6b (activating transcription factor 6 beta)
- Akt2 (AKT serine/threonine kinase 2)
- Bfar (bifunctional apoptosis regulator)
- Ufl1 (Ufm1-specific ligase 1)

Identifier: GO:1900102
Synonyms: down regulation of endoplasmic reticulum unfolded protein response; down regulation of ER unfolded protein response; down regulation of erUPR; down-regulation of endoplasmic reticulum unfolded protein response; down-regulation of ER unfolded protein response; down-regulation of erUPR
Parent terms: is a regulation of endoplasmic reticulum unfolded protein response; is a negative regulation of intracellular signal transduction; is a negative regulation of response to endoplasmic reticulum stress
Regulates: negatively regulates endoplasmic reticulum unfolded protein response
Child terms with annotated genes: negative regulation of ATF6-mediated unfolded protein response (2); negative regulation of IRE1-mediated unfolded protein response (7); negative regulation of PERK-mediated unfolded protein response (10)
